# congenital disorder of glycosylation type IIk

Organism: Rattus norvegicus
Source: Alliance of Genome Resources disease annotations
Evidence codes: IEA electronic annotation

A congenital disorder of glycosylation type II that has material basis in an autosomal recessive mutation of the TMEM165 gene on chromosome 4q12.

Associated genes (1):
- Tmem165 (transmembrane protein 165): implicated via orthology, IEA based on GDT1 (Sce), TMEM165 (Hsa)

Identifier: DOID:0070263
Synonyms: carbohydrate deficient glycoprotein syndrome type IIk; CDG2k; CDG IIk; CDGIIk; CDG syndrome type IIk; congenital disorder of glycosylation type 2K
Parent terms: is a congenital disorder of glycosylation type II; is a autosomal recessive disease
